Organism: Mus musculus
Source: miEAA, GO Annotations indirect mature

microRNAs (41):
mmu-miR-5127, mmu-miR-98-5p, mmu-miR-3087-3p, mmu-miR-17-5p, mmu-miR-181a-5p, mmu-miR-3064-5p, mmu-miR-466f-3p, mmu-miR-3964, mmu-miR-1896, mmu-miR-302d-3p, mmu-miR-329-3p, mmu-miR-105, mmu-miR-302b-3p, mmu-miR-541-5p, mmu-miR-129-5p, mmu-miR-3085-3p, mmu-miR-3110-5p, mmu-miR-291a-3p, mmu-miR-142a-3p, mmu-miR-466i-3p, mmu-miR-362-3p, mmu-miR-324-3p, mmu-miR-223-3p, mmu-miR-149-5p, mmu-miR-295-3p,
mmu-miR-3470a, mmu-miR-3470b, mmu-let-7i-5p, mmu-miR-150-5p, mmu-miR-5125, mmu-miR-302a-3p, mmu-miR-410-5p, mmu-miR-878-5p, mmu-miR-129-1-3p, mmu-miR-292a-5p, mmu-miR-425-5p, mmu-miR-146a-5p, mmu-miR-294-3p, mmu-miR-181b-5p, mmu-miR-129-2-3p, mmu-miR-290a-5p

microRNA set: negative regulation of hormone secretion (GO:0046888)
